Gene set: RRP15
Organism: Saccharomyces cerevisiae
Source: YeastEnrichr library PPI Hubs BioGRID 2018
Set type: interaction partners of the named gene

Genes (57):
NOP56, RPL4A, YCK1, GIS2, SRO9, RPL16B, LOC1, RPL17A, NOP58, RRP17, RRP15, RPL16A, RPL6B, RPL8B, UBP8, PUF6, CCR4, SMT3, TIF6, HAS1, RPL8A, RPL6A, NOP1, SSF1, SPT7,
NOG1, NSA1, RPL5, NOC4, MMS22, SBP1, SPC24, SSF2, RIO2, RPL4B, NOP15, MPT5, ATG1, SNF1, SPB4, RRP1, HRK1, BRX1, COP1, RPL15B, CKA1, RLP7, MAK11, NOP7, RPL15A,
TPK1, RPF1, CRM1, DHH1, RPF2, NOP16, MAK21
